Gene list: RPS3
Species: Homo sapiens
Database: Harmonizome dataset Hub Proteins Protein-Protein Interactions
Description: ribosomal protein S3. Ribosomes, the organelles that catalyze protein synthesis, consist of a small 40S subunit and a large 60S subunit. Together these subunits are composed of 4 RNA species and approximately 80 structurally distinct proteins. This gene encodes a ribosomal protein that is a component of the 40S subunit, where it forms part of the domain where translation is initiated. The protein belongs to the S3P family of ribosomal proteins. Studies of the mouse and rat proteins have demonstrated that the protein has an extraribosomal role as an endonuclease involved in the repair of UV-induced DNA damage. The protein appears to be located in both the cytoplasm and nucleus but not in the nucleolus. Higher levels of expression of this gene in colon adenocarcinomas and adenomatous polyps compared to adjacent normal colonic mucosa have been observed. This gene is co-transcribed with the small nucleolar RNA genes U15A and U15B, which are located in its first and fifth introns, respectively. As is typical for genes encoding ribosomal proteins, there are multiple processed pseudogenes of this gene dispersed through the genome. Multiple alternatively spliced transcript variants encoding different isoforms have been found for this gene. [provided by RefSeq, May 2012] (NCBI Entrez Gene Database, 6188)
Link: http://www.ncbi.nlm.nih.gov/gene/6188
Set type: hub protein
Association: protein-hub protein associations from aggregated protein-protein interaction data
Measurement: association by data aggregation

Genes (112):
AATF ABCC8 ACSL5 AGO1 AGO2 AKT1 AMN1 APEX2 ARRB1 ARRB2 ASIP ATG5 ATG9A BMS1 BTAF1 BTK BYSL CD40LG CDC27 CDK2 CIAO1 COQ4 CYLD DHX15 DLG4
DNAJC2 E2F2 ESR1 ESR2 FBXW7 GABARAP GABARAPL1 GABARAPL2 GCN1 GRB2 GSK3B HAUS6 HNRNPK HPS4 HSP90AA1 HSPA4 IKBKB IKBKG IMP4 IPO5 IRS1 KAT2A KHDRBS2 KRI1 KRR1
LSM3 LTV1 MAP1LC3A MAP1LC3B MAP3K14 MAP3K7 MAPK1 MAPK13 MAPK3 MAPK9 MAS1 MBD5 MEPCE MMD MOB2 NAT1 NCOA4 NDRG1 NEDD8 NFKB1 NFKB2 NFKBIA NOB1 NOP14 NPR1
ORC1 PIN4 PORCN PRKCD PRKCE PUS1 PWP2 RAD21 RBP4 RDX RELA RO60 RPL18A RPL23A RPL9 RYBP SCARF2 SETD2 SFR1 SLC2A4 SPOCK1 SPSB1 SRFBP1 TAF1 TNFRSF1A
TNFRSF1B TRADD TRAF1 TRIM21 UBC VTA1 WIPI1 WWOX YWHAB YWHAE YWHAZ ZNF410
